Organism: Homo sapiens
Source: miEAA, TransmiR Transcription factors precursor

microRNAs (12):
- hsa-mir-4759
- hsa-mir-7155
- hsa-mir-1200
- hsa-mir-4485
- hsa-mir-6868
- hsa-mir-4739
- hsa-mir-338
- hsa-mir-486-1
- hsa-mir-1250
- hsa-mir-657
- hsa-mir-8075
- hsa-mir-12136

microRNA set: NEUROD1
